Organism: Homo sapiens
Source: Harmonizome dataset GO Biological Process Annotations 2023
Set type: biological process
Association: gene-biological process associations from curated gene annotations
Measurement: association by literature curation

Genes (266):
ACVR2A, FNIP1, PLPP3, CCNYL2, HLA-DRB1, RAC1, TTN, ITLN1, FAM20A, HSPB1, NTRK1, ZC3H12A, MT3, CDK2AP1, FGF5, DAXX, LIMK2, CD40, TEK, TERF2IP, FXR2, ARRB1, ANGPT1, ROPN1B, FPR2,
VEGFA, FBLN1, SIRPA, MOB3B, NTRK3, TBX1, PPP1R15B, ROPN1, LOC102724928, NHERF1, KDM4D, ITGB3, FGF9, EFNA1, PRKN, ABL1, DNAJC10, TESK1, TNF, IL34, MOB2, FGF2, CRKL, CCDC88C, INSM1,
MOB3A, IGF1, ITGB2, IBTK, CORO1C, HRAS, OCLN, AKTIP, LIMCH1, FGF20, RAP2A, DVL2, FYN, PDCL3, FGF17, PIP5KL1, IRGM, CDH5, CCND3, ERBB2, FGF16, ADIPOQ, NRG1, RALBP1, VEGFC,
AKT1, RSPO1, FGF3, ROCK2, CLIP3, KLHL31, PRNP, SLCO3A1, FLCN, SEMA4D, SIRT1, NPTN, NSD1, ILK, EPHB2, STK4, PLCE1, ATG14, HSP90AA1, PELI2, CD4, FGF22, P2RY1, EFNA5, CCNYL1,
BMPER, LRRK2, PPP2CA, FER, PPIA, WNT3A, BST1, IGF2, SMG8, AGER, FN1, RASGRP1, MMP9, IL1B, CHP1, CCND1, CSNK1D, FIRRM, VEGFB, GPER1, CLDN3, FGF8, FBH1, FGF1, NIBAN1,
FMR1, HGF, PROM2, IFT54, GRM5, AXIN2, THPO, CIB1, FGF19, INSR, CCDC88A, TWF1, WDFY2, FGR, MOB3C, WWTR1, CLDN19, STAT2, CCNA2, SH3GL2, FGF6, CAMKK2, HDAC3, IGFBP3, BIRC5,
SORD, MOB1A, LRP6, NDUFS4, PGF, VEGFD, NKX3-1, MYADM, FGF4, FLT4, ERP29, SESN2, DAB2IP, FGF21, MARCO, BMP4, TSPYL2, DVL3, SOCS1, F2, RACK1, CD74, CARD14, PRR5L, RALB,
AKT2, RARRES2, BMP7, RELN, FKBP8, SOX9, ANKRD54, ADAM17, FAXDC2, LYN, CACTIN, FAS, AXIN1, TNIK, LEP, MOB1B, BRAT1, FNIP2, PLXNB2, KNDC1, MYDGF, CDKN1A, PDGFA, EPHA7, PLAUR,
ROPN1L, CCNY, C9orf72, FLOT1, KDR, MAPK3, MEN1, MAVS, FGF10, RIPK1, IMPACT, LEPR, GAS6, PRKDC, PHIP, DAB2, ERBB4, SPTBN4, PINK1, EIF2AK3, EGFR, KRAS, C3, NTRK2, ENG,
GPNMB, TARDBP, CHRNA7, ECT2, CCND2, APP, PAQR3, RB1CC1, PTK2, PTEN, ZBED3, INCENP, INPP5K, PAK1, TGFB1, HRC, ADTRP, PID1, AURKB, FGF23, PIK3R3, PIN1, CDK5RAP3, PARK7, PECAM1,
NOP53, FXR1, SLIT2, TREM2, PTPN13, BMP2, CSF1R, TMEM119, MUSK, CADM4, FGF18, TFRC, SOD1, CDCA8, NPM1, ODAM

Gene set: regulation of protein phosphorylation
Any process that modulates the frequency, rate or extent of addition of phosphate groups into an amino acid in a protein. (Gene Ontology, GO_0001932)
Link: http://amigo.geneontology.org/amigo/term/GO_0001932
